GO term: sphingomyelin phosphodiesterase activity
Species: Candida albicans SC5314
Database: Gene Ontology annotations
Description: Catalysis of the reaction: H2O + sphingomyelin = ceramide + choline phosphate + H+.
Identifier: GO:0004767
Synonyms: sphingomyelinase activity
Parent terms: is a phosphoric diester hydrolase activity; is a sphingophospholipase activity
Aspect: molecular function
Evidence codes: ISS sequence or structural similarity

Genes annotated directly (2):
- ASM3 (Asm3p): enables, ISS PMID:12419804
- CAALFM_C400850CA (uncharacterized protein): enables, ISS PMID:12419804
